Therapeutic Target Database, successful target

Drugs by highest clinical status
Approved: Bexagliflozin (inhibitor)
Phase 1: ISIS-SGLT2
Investigative: SERGLIFLOZIN A (inhibitor); MAACKIAIN (inhibitor); FORMONONETIN (inhibitor); Acerogenin C (inhibitor); 10-methoxy-N(1)-methylburnamine-17-O-veratrate (inhibitor); Alstiphyllanine F (inhibitor); Kushenol N (inhibitor); Alstiphyllanine E (inhibitor); Burnamine-17-O-3',4',5'-trimethoxybenzoate (inhibitor); Alstiphyllanine D (inhibitor); O-spiroketal glucoside (inhibitor); ACEROGENIN B (inhibitor); Sophoraflavanone G (inhibitor); KURARINONE (inhibitor); KURAIDIN (inhibitor)

Function: Has a Na(+) to glucose coupling ratio of 1:1. Sodium-dependent glucose transporter.
Class: mRNA target
Synonyms: Solute carrier family 5 member 2 (mRNA); Na(+)/glucose cotransporter 2 (mRNA); Low affinity sodium-glucose cotransporter (mRNA)
Gene: SLC5A2
Target: SLC5A2 messenger RNA (SLC5A2 mRNA)
